GO term: ribosome-associated ubiquitin-dependent protein catabolic process
Species: Bos taurus
Database: Gene Ontology annotations
Description: The chemical reactions and pathways resulting in the breakdown of a protein or peptide encoded by an aberrant message and associated with a stalled ribosome. Degradation is initiated by the covalent attachment of a ubiquitin group, or multiple ubiquitin groups, to the ribosome-associated protein.
Identifier: GO:1990116
Synonyms: ribosome-associated ubiquitin-dependent protein breakdown; ribosome-associated ubiquitin-dependent protein catabolism; ribosome-associated ubiquitin-dependent protein degradation
Parent terms: is a proteasome-mediated ubiquitin-dependent protein catabolic process
Child terms with annotated genes: CAT tailing (1)
Aspect: biological process
Evidence codes: IBA biological aspect of ancestor; IEA electronic annotation; ISS sequence or structural similarity

Genes annotated directly (8):
- RNF10 (ring finger protein 10): involved in, IEA; ISS; IBA
- ASCC2 (activating signal cointegrator 1 complex subunit 2): involved in, IEA
- TRIP4 (thyroid hormone receptor interactor 4): involved in, IEA
- NEMF (nuclear export mediator factor): involved in, IEA
- ZNF574 (zinc finger protein 574): involved in, ISS; IEA
- ASCC3 (activating signal cointegrator 1 complex subunit 3): involved in, ISS
- RIOK3 (RIO kinase 3): involved in, ISS
- LTN1 (listerin E3 ubiquitin protein ligase 1): involved in, IEA; IBA
